Organism: Schizosaccharomyces pombe
Source: PomBase single-locus phenotype annotations

Genes whose perturbation gives this phenotype (1):
- inv1 (external invertase, beta-fructofuranosidase Inv1): inv1delta (deletion, cell growth assay) PMID:11136464

Phenotype: decreased cell population growth on trehalose carbon source
A vegetative cell population growth phenotype in which cell growth is decreased relative to normal in a medium containing trehalose as the carbon source.
Identifier: FYPO:0001177
Synonyms: decreased vegetative cell growth on trehalose carbon source; reduced cell growth on trehalose carbon source
Parent terms: is a decreased vegetative cell population growth
